GO term: citrate transmembrane transporter activity
Species: Candida tropicalis MYA-3404
Database: Gene Ontology annotations
Description: Enables the transfer of citrate, 2-hydroxy-1,2,3-propanetricarboxylate, from one side of a membrane to the other.
Identifier: GO:0015137
Parent terms: is a tricarboxylic acid transmembrane transporter activity
Aspect: molecular function
Evidence codes: IEA electronic annotation

Genes annotated directly (1):
- HGT17 (Hgt17p): enables, IEA
